# cortical blebs present

Organism: Caenorhabditis elegans
Source: WormBase phenotype annotations

Embryos display cortical protusions during cytokinesis.

Genes whose perturbation gives this phenotype (4):
- elb-1 (Ubiquitin-like domain-containing protein): (RNAi) WBPaper00026616
- elc-1 (Elongin-C): (RNAi) WBPaper00026616
- par-4 (Serine/threonine-protein kinase par-4): (allele) WBPaper00038098
- rbx-1 (RING-box protein 1): (RNAi) WBPaper00006218

Identifier: WBPhenotype:0002007
Parent terms: is a embryonic cell organization biogenesis variant; is a cytokinesis variant
